Organism: Danio rerio
Source: FishEnrichr library GO Biological Process 2018
Set type: genes annotated to a Gene Ontology biological process

Genes (22):
- wnt11 (wingless-type MMTV integration site family, member 11)
- fyna (FYN proto-oncogene, Src family tyrosine kinase a)
- inpp5kb (inositol polyphosphate-5-phosphatase Kb)
- prkrip1 (PRKR interacting protein 1)
- prex1 (phosphatidylinositol-3,4,5-trisphosphate-dependent Rac exchange factor 1)
- rtraf (RNA transcription, translation and transport factor)
- adcyap1b (adenylate cyclase activating polypeptide 1b)
- si:dkeyp-69c1
- fynb (FYN proto-oncogene, Src family tyrosine kinase b)
- thy1 (Thy-1 cell surface antigen)
- prex2 (phosphatidylinositol-3,4,5-trisphosphate-dependent Rac exchange factor 2)
- mrnip (MRN complex interacting protein)
- adcyap1a (adenylate cyclase activating polypeptide 1a)
- inpp5ka (inositol polyphosphate-5-phosphatase Ka)
- akt1s1 (AKT1 substrate 1 (proline-rich))
- cdk5rap1 (CDK5RAP1 mitochondrial tRNA methylthiotransferase)
- si:ch211-215c18
- camk2n2b (calcium/calmodulin dependent protein kinase II inhibitor 2b)
- ptpra (protein tyrosine phosphatase receptor type A)
- prnpb (prion protein b)
- yes1 (YES proto-oncogene 1, Src family tyrosine kinase)
- camk2n1a (calcium/calmodulin dependent protein kinase II inhibitor 1a)

Set: regulation of protein kinase activity (GO:0045859)
